# SP140L (SP140 like nuclear body protein)

Organism: Homo sapiens
Source: ChEA3 tissue library, circulatory
Content: genes co-expressed with the factor in samples of this tissue

Co-expressed genes (300):
FBXO39 CTC-487M23.8 ATP6V1G2-DDX39B ETV7 EPSTI1 SP110 PLSCR1 IFIT3 DAMA-236L13.20 USP18 TRIM14 SNAPC1 OAS1 RTP4 SLC8A2 IFIH1 SAMD9 CMPK2 DTX3L RSAD2 OASL SMTNL1 PNPT1 IFIT1 RIGI
IFIT5 DCLRE1CP1 HERC6 MC5R ABRAXAS2 CD274 TEKT1 OAS2 IFI6 MX1 ISG15 NHLH1 OR7E115P OAS3 PARP9 CYP1A1 USP36 ACR RP4-641G12.3 IFIT2 DDX60L ATP2B3 TRIM21 ERN1 BATF2
MX2 FAM194C CEACAM20 SRMS NEURL3 SLC15A3 RRH MAJIN MIA-RAB4B IFITM1 RNF6 IRF7 FUT7 OR2K2 HELZ2 IL15RA SMIM23 DASS-161H22.6 EPHA8 RP11-113K21.3 RRN3 IFI16 DDX60 ZNFX1 SLC35G2
HERC5 NXF5 NLRP9 ZRSR2P1 RP1-102E24.6 ARL14 TAP1 ABCB11 PATL1 HSD17B3 SQSTM1 SENP1 VWA3A INTS12 NPBWR1 R3HCC1L N4BP1 GNAT1 BLZF1 SHFL TAP2 HSF5 FOSL1 HSD3B2 TRPM1
IFNA20P RPS20P23 STX1A TECTA PNO1 SLC6A13 PPID TRIM22 OARD1 PML RNASEH1 EN2 CDC42EP1 GJB5 RP11-1277A3.2 PALM2AKAP2 FBXO6 PPP1R15A TDRD7 PPP1R18 UBE2L6 GJB4 JHY RP11-686D22.7 NUFIP1
OR52K3P PRDM10 SP6 CDV3 LLNLR-304A6.2 DHX58 SAMHD1 SLC4A1AP GPR4 UNC5CL DYNC1LI1 SPATS2L ACSM4 LY6G6C PNN OR10J3 TWNK TRIP4 DADB-127H9.10 RIOK3 GPATCH4 GPR142 GTPBP4 RP11-1319K7.1 RP11-195E2.2
SLC25A28 NOLC1 CCNB3 ZNF697 ZNF438 IFI44 THEM5 CHMP5 OLIG2 IFI27 CPLX3 YY1AP1 GAL3ST1 BNIP5 KLRG2 STAT1 SPMIP4 PRSS3P4 TEKT5 PLD6 NIFK ATE1OSP HSPA5 LRIT3 PYY2
TAF1B SEC23IP NUB1 BCAN MRPS31 RNF114 FSAF1 FAM86B1 DRC5 EIF2AK2 HPX RP5-1055C14.6 MLKL SERPINE1 SCAF4 GH1 GDF15 GOLGA1 ZBED8L NLRC5 PLAC8L1 ZNF385A SAMD9L IFNB1 NLGN3
RP11-476C8.2 HLA-DOB SERPINB5 SLC6A12 NMI SENP3-EIF4A1 NOP14 TRIM25 RAB5A SLC5A11 AOC2 AFF3 SEC11C PABPC1L2B TBP ACTRT1 TPI1P2 DDX31 CNDP2 RBBP6 RIPOR1 SUPT20H CLDN6 REM2 LYAR
SERPINB8 SP100 PPRC1 RSL1D1 PARP10 AC010547.9 ZCCHC2 MYD88 PHF11 LTA SERINC4 PITPNB OR6M1 CCAR1 BNIP1 SURF6 DDX21 SMC1B MPHOSPH10 PYY PARP12 SH2D4B RP11-108F13.2 GTF2H1 AC009950.1
ADAR OSGIN1 IL4I1 C16orf96 GPHRA TIGD4 CANX IQCB1 RIOK2 RASSF1 ZCCHC4 RP11-466G12.3 MIS12 TAF1A ACP1 SRBD1 NAT1 AC017079.3 DRICH1 BCCIP CORO7-PAM16 MRPL1 GPATCH1 BRAP TLR9
PTPN7 FNDC8 NCOR2 SNW1 ABCA11P CSRNP1 BNIP3P11 GRIK4 SRD5A2 SOHLH2 NAV2 ATF4 PARP14 KCMF1 RP11-195E2.1 AMH UBQLNL RMDN3 PUM3 ALG2 AKAP17A PCGF6 RP11-686D22.3 FERMT3 MTNAP1
